Solanum pimpinellifolium: curated Gene Ontology annotations
Source: UniProt-GOA
Evidence codes: EXP inferred from experiment; IDA direct assay; IEP expression pattern; IMP mutant phenotype; IPI physical interaction; ISS sequence or structural similarity

cytoplasm (cellular component, GO:0005737)
- eIF4E1 (Eukaryotic translation initiation factor 4E-1): located in, ISS

nucleus (cellular component, GO:0005634)
- eIF4E1: located in, ISS

RNA binding (molecular function, GO:0003723)
- eIF4E1: enables, ISS

pattern recognition receptor activity (molecular function, GO:0038187)
- Q41398 (non-specific serine/threonine protein kinase): enables, EXP PMID:32879321

protein binding (molecular function, GO:0005515)
- Pto (Protein kinase domain-containing protein): enables, IPI with UniProtKB:Q87Y16 PMID:18158241; enables, IPI with UniProtKB:Q41328 PMID:16831430; enables, IPI with UniProtKB:Q08242 PMID:17694048
- CF-9 (Receptor-like protein Cf-9): enables, IPI with UniProtKB:Q9LKW0 PMID:26315781

translation initiation factor activity (molecular function, GO:0003743)
- eIF4E1: enables, ISS

defense response to fungus (biological process, GO:0050832)
- 9DC2 (Receptor-like protein 9DC2): involved in, IDA PMID:15579714
- 9DC3 (Receptor-like protein 9DC3): involved in, IDA PMID:15579714
- CF-9: involved in, IDA PMID:7973631; involved in, IDA PMID:9413991; involved in, IDA PMID:11517316
- 9DC1 (Receptor-like protein 9DC1): involved in, IDA PMID:11517316; involved in, IDA PMID:15579714

defense response to virus (biological process, GO:0051607)
- eIF4E1: involved in, ISS

response to molecule of fungal origin (biological process, GO:0002238)
- CF-9: involved in, IEP PMID:26768363

translational initiation (biological process, GO:0006413)
- eIF4E1: involved in, ISS
